# alcohol metabolic process (GO:0006066)

Organism: Drosophila melanogaster
Source: FlyEnrichr library GO Biological Process GeneRIF Predicted zscore
Set type: genes predicted for the term from their co-expression with genes already linked to it

Genes (96):
- CASK (CASK)
- cpo (couch potato)
- rg (rugose)
- Pde6 (Phosphodiesterase 6)
- Galphaq (G protein alpha subunit q)
- cpx (complexin)
- stmA (stambha A)
- Shal (Shaker cognate l)
- EndoA (Endophilin A)
- Galphao (G protein alpha subunit o)
- Pdh (Photoreceptor dehydrogenase)
- na (narrow abdomen)
- Rh7 (Rhodopsin 7)
- Cds (CDP-diacylglycerol synthase)
- wit (wishful thinking)
- brp (bruchpilot)
- Appl (beta amyloid protein precursor-like)
- Rab3 (Rab3)
- Syn (Synapsin)
- Ggamma1 (G protein gamma subunit 1)
- csw (corkscrew)
- sky (skywalker)
- cmpy (crimpy)
- Nlg3 (Neuroligin 3)
- t (tan)
- sgg (shaggy)
- Dscam2 (Down syndrome cell adhesion molecule 2)
- tow (target of wingless)
- List (Lithium-inducible SLC6 transporter)
- unc-13 (unc-13)
- nSyb (neuronal Synaptobrevin)
- Nrx-1 (Neurexin 1)
- fred (friend of echinoid)
- Mob2 (Mob2)
- Oamb (Octopamine receptor in mushroom bodies)
- PPO2 (Prophenoloxidase 2)
- shi (shibire)
- Khc-73 (Kinesin heavy chain 73)
- Arr2 (Arrestin 2)
- ths (thisbe)
- bdl (borderless)
- Syt4 (Synaptotagmin 4)
- fwe (flower)
- Octalpha2R (alpha2-adrenergic-like octopamine receptor)
- sdt (stardust)
- Nlg2 (Neuroligin 2)
- Sik2 (Salt-inducible kinase 2)
- futsch (futsch)
- Schip1 (Schwannomin interacting protein 1)
- nwk (nervous wreck)
- 5-HT1A (5-hydroxytryptamine (serotonin) receptor 1A)
- CaMKII (Calcium/calmodulin-dependent protein kinase II)
- Cadps (Calcium-dependent secretion activator)
- Rbp (RIM-binding protein)
- Rh5 (Rhodopsin 5)
- alphaSnap (alpha Soluble NSF attachment protein)
- Lar (Leukocyte-antigen-related-like)
- Syt1 (Synaptotagmin 1)
- Plc21C (Phospholipase C at 21C)
- unc79 (uncoordinated 79)
- lap (like-AP180)
- comt (comatose)
- Zyx (Zyxin)
- ninaB (neither inactivation nor afterpotential B)
- pHCl-1 (pH-sensitive chloride channel 1)
- unc80 (uncoordinated 80)
- miple1 (midkine and pleiotrophin 1)
- Tusp (tusp)
- Fbxl4 (F box and leucine-rich-repeat gene 4)
- Gfrl (Glial cell line-derived neurotrophic family receptor-like)
- Aplip1 (APPL-interacting protein 1)
- Lis-1 (Lissencephaly-1)
- ninaC (neither inactivation nor afterpotential C)
- inaD (inactivation no afterpotential D)
- Ace (Acetylcholine esterase)
- Pur-alpha (Purine-rich binding protein-alpha)
- Fife (fife)
- DopEcR (Dopamine/Ecdysteroid receptor)
- trp (transient receptor potential)
- Hs3st-A (Heparan sulfate 3-O sulfotransferase-A)
- Mctp (Multiple C2 domain and transmembrane region protein)
- bchs (blue cheese)
- Sh (Shaker)
- unc-104 (uncoordinated-104)
- Nep3 (Neprilysin 3)
- qvr (quiver)
- Actbeta (Activin-beta)
- Snap25 (Synaptosomal-associated protein 25kDa)
- tau (tau)
- tutl (turtle)
- 5-HT2B (5-hydroxytryptamine (serotonin) receptor 2B)
- norpA (no receptor potential A)
- mGluR (metabotropic Glutamate Receptor)
- Tace (tace)
- Cow (Carrier of Wingless)
- pan (pangolin)
